TfIIB (Transcription factor IIB) (part 2 of 3)
Drosophila melanogaster, GTRD 18.06

Method: at least one ChIP-seq meta-cluster of the factor in the promoter, -1000 to +100 bp from the transcription start site

Bound genes, continued:
CG6191, CG6195, CG6204, CG6230, CG6231, CG6236, CG6254, CG6276, CG6282, CG6287, CG6293, CG6294, CG6299, CG6310, CG6321, CG6324, CG6325, CG6329, CG6330, CG6333, CG6340, CG6345, CG6356, CG6409, CG6418,
CG6420, CG6421, CG6424, CG6425, CG6426, CG6428, CG6429, CG6443, CG6454, CG6465, CG6470, CG6479, CG6495, CG6511, CG6550, CG6565, CG6567, CG6574, CG6583, CG6592, CG6602, CG6607, CG6610, CG6621, CG6650,
CG6654, CG6656, CG6659, CG6664, CG6674, CG6678, CG6683, CG6685, CG6686, CG6689, CG6693, CG6695, CG6700, CG6701, CG6707, CG6712, CG6724, CG6726, CG6729, CG6761, CG6766, CG6769, CG6770, CG6785, CG6788,
CG6791, CG6805, CG6833, CG6843, CG6845, CG6847, CG6878, CG6885, CG6891, CG6908, CG6923, CG6928, CG6933, CG6937, CG6951, CG6959, CG6961, CG6962, CG6966, CG6983, CG6984, CG6985, CG7006, CG7011, CG7025,
CG7029, CG7044, CG7049, CG7054, CG7059, CG7065, CG7071, CG7083, CG7099, CG7101, CG7110, CG7115, CG7120, CG7130, CG7133, CG7137, CG7139, CG7148, CG7149, CG7156, CG7166, CG7168, CG7182, CG7183, CG7194,
CG7202, CG7215, CG7218, CG7220, CG7222, CG7227, CG7246, CG7255, CG7272, CG7275, CG7289, CG7322, CG7326, CG7332, CG7341, CG7367, CG7369, CG7376, CG7379, CG7382, CG7386, CG7394, CG7407, CG7408, CG7430,
CG7453, CG7457, CG7458, CG7460, CG7483, CG7484, CG7488, CG7492, CG7506, CG7509, CG7518, CG7519, CG7523, CG7530, CG7536, CG7544, CG7546, CG7550, CG7556, CG7564, CG7565, CG7582, CG7600, CG7611, CG7627,
CG7632, CG7639, CG7646, CG7650, CG7655, CG7656, CG7668, CG7685, CG7692, CG7694, CG7706, CG7707, CG7720, CG7728, CG7730, CG7737, CG7739, CG7741, CG7744, CG7745, CG7747, CG7755, CG7766, CG7772, CG7785,
CG7789, CG7791, CG7800, CG7806, CG7810, CG7824, CG7840, CG7841, CG7849, CG7857, CG7872, CG7878, CG7879, CG7881, CG7889, CG7900, CG7903, CG7906, CG7914, CG7920, CG7943, CG7945, CG7950, CG7963, CG7966,
CG7970, CG7974, CG7985, CG7987, CG7988, CG7991, CG7997, CG8001, CG8003, CG8004, CG8010, CG8026, CG8031, CG8032, CG8034, CG8036, CG8043, CG8046, CG8051, CG8060, CG8064, CG8066, CG8067, CG8079, CG8087,
CG8089, CG8093, CG8097, CG8112, CG8128, CG8132, CG8135, CG8142, CG8149, CG8152, CG8155, CG8159, CG8173, CG8176, CG8180, CG8187, CG8188, CG8191, CG8195, CG8197, CG8202, CG8204, CG8206, CG8209, CG8230,
CG8237, CG8243, CG8249, CG8272, CG8281, CG8289, CG8292, CG8298, CG8306, CG8312, CG8314, CG8319, CG8320, CG8321, CG8323, CG8326, CG8353, CG8360, CG8366, CG8372, CG8379, CG8388, CG8389, CG8399, CG8401,
CG8405, CG8414, CG8420, CG8435, CG8441, CG8460, CG8461, CG8468, CG8475, CG8478, CG8490, CG8500, CG8501, CG8507, CG8516, CG8520, CG8526, CG8531, CG8545, CG8547, CG8568, CG8569, CG8578, CG8586, CG8611,
CG8613, CG8617, CG8620, CG8635, CG8642, CG8661, CG8668, CG8671, CG8673, CG8675, CG8677, CG8679, CG8726, CG8728, CG8738, CG8745, CG8765, CG8768, CG8777, CG8778, CG8785, CG8788, CG8814, CG8818, CG8833,
CG8834, CG8837, CG8839, CG8841, CG8858, CG8860, CG8861, CG8891, CG8892, CG8908, CG8915, CG8924, CG8925, CG8927, CG8929, CG8939, CG8944, CG8950, CG8993, CG9003, CG9004, CG9008, CG9018, CG9030, CG9044,
CG9062, CG9067, CG9068, CG9084, CG9098, CG9107, CG9114, CG9117, CG9132, CG9135, CG9147, CG9150, CG9154, CG9164, CG9166, CG9171, CG9175, CG9184, CG9205, CG9213, CG9215, CG9231, CG9240, CG9257, CG9281,
CG9286, CG9288, CG9300, CG9302, CG9304, CG9328, CG9330, CG9331, CG9344, CG9346, CG9356, CG9360, CG9372, CG9380, CG9386, CG9391, CG9393, CG9399, CG9406, CG9410, CG9416, CG9426, CG9427, CG9436, CG9467,
CG9471, CG9485, CG9498, CG9514, CG9515, CG9536, CG9547, CG9555, CG9577, CG9578, CG9581, CG9586, CG9588, CG9609, CG9626, CG9630, CG9636, CG9641, CG9662, CG9663, CG9667, CG9674, CG9705, CG9706, CG9727,
CG9737, CG9743, CG9752, CG9775, CG9776, CG9784, CG9795, CG9799, CG9801, CG9837, CG9839, CG9849, CG9853, CG9855, CG9875, CG9886, CG9890, CG9896, CG9902, CG9915, CG9917, CG9920, CG9921, CG9922, CG9932,
CG9933, CG9945, CG9948, CG9951, CG9981, CG9986, CG9988, CG9992, Charon, chas, chb, Chc, Chchd2, Chchd3, Chd1, Chd3, Chd64, CheA56a, CheB42c, CheB93a, CheB93b, cher, CHES-1-like, Chi, chic,
chico, chif, chinmo, chk, CHKov1, ChLD3, chm, Chmp1, CHMP2B, chn, CHOp24, Chpf, Chrac-14, Chrac-16, chrb, Chro, Cht10, Cht11, Cht2, ci, Ciao1, CIAPIN1, cib, cic, cid,
cin, cindr, Cip4, Cipc, Cirl, Cisd2, Ciz1, ck, Cka, CkIalpha, CkIIalpha, CkIIalpha-i1, CkIIalpha-i3, CkIIbeta, ckn, Cks30A, Cks85A, cl, Clamp, Claspin, Clbn, Clc, ClC-b, ClC-c, Clic,
CLIP-190, Cln7, Clp, ClpP, ClpX, CLS, clu, cm, cmb, cmet, Cmpk, Cmtr1, cn, Cnb, CNBP, cnc, Cnep1r2, cni, cnn, cno, Cnot4, CNPYb, Cnx99A, Coa7, Coa8,
Cog1, Cog7, Col4a1, cold, colt, comm2, comt, cona, Cont, conu, conv, Coop, Coprox, Coq2, Coq3, Coq4, Coq5, Coq6, Coq7, Coq8, Coq9, cora, CoRest, Corin, corn,
coro, corolla, cort, Cortactin, corto, cos, Cox11, Cox17, COX4, COX5A, COX5B, COX6B, COX7A, COX7AL, COX7AL2, COX7B, COX7C, COX7CL, COX8, Cp110, Cp190, cpa, cpb, Cpes, Cph,
cpo, Cpr, Cpr50Cb, Cpr60D, Cpr62Ba, Cpr67Fb, Cpr73D, Cpsf100, Cpsf160, Cpsf6, Cpsf73, cpx, CR10102, CR14117, CR15345, CR18166, CR18217, CR31032, CR33221, CR33222, CR33319, CR42875, CR43105, CR43142, CR43158,
CR43240, CR43361, CR43670, CR43671, CR43727, CR44003, CR44383, CR45033, CR45315, CR45716, Crag, CRAT, crb, crc, CrebA, CrebB, Creld, CRIF, crim, Crk, crm, CRMP, crn, croc, crok,
crol, CROT, crp, crq, Crtc, Cse1, Csk, Csl4, CSN1b, CSN3, CSN4, CSN5, CSN6, CSN7, CSN8, Csp, CstF50, CstF64, csul, csw, ct, cta, CtBP, Ctf4, Cth,
CtIP, Ctl2, Ctns, ctp, Ctr1A, Ctr1B, Ctr9, ctrip, CtsB, CtsF, CtsK1, CtsL1, CtsL4, Ctu1, Ctu2, cu, Cubn2, cue, cuff, Cul1, Cul2, Cul3, Cul4, Cul5, Cul6,
cup, cutlet, cv, cv-2, cv-c, cv-d, cwo, cyc, CycA, CycB, CycB3, CycC, CycD, CycE, CycG, CycH, CycJ, CycT, CycY, Cyfip, CYLD, Cyp1, Cyp12b2, cyp33, Cyp40,
Cyp4e2, Cyp6a16, Cyp6a2, Cyp6a20, Cyp6a22, Cyp6a23, Cyp6a8, Cyp6a9, Cyp6d4, Cyp6u1, Cyp6v1, Cyp6w1, Cyp9f3, cype, Cypl, cyr, CysRS, CysRS-m, cyst, Cyt-b5, Cyt-b5-r, Cyt-c-p, Cyt-c1, D1, D12,
D19A, D19B, D2hgdh, d4, da, DAAM, Daao1, Dab, dac, dachs, Dad, Dad1, daed, dah, dally, dao, dap, Dap160, dare, Dark, daw, Daxx, Dbct, dbe, Dbp21E2,
Dbp45A, Dbp73D, Dbp80, dbr, Dci, dco, Dcp-1, DCP1, Dcps, Dcr-1, Dcr-2, DCTN1-p150, DCTN2-p50, DCTN3-p24, DCTN4-p62, DCTN5-p25, DCTN6-p27, Dd, Ddx1, Ddx56, Deaf1, Debcl, DEF8, defl, Dek,
del, Delta, deltaCOP, Den1, DENR, Der-1, Der-2, Dera, Desat1, Det, Df31, Dfd, Dg, Dgat2, Dgk, Dgkepsilon, dgo, Dgp-1, dgrn, dgt1, dgt2, dgt4, dgt5, dgt6, Dh31-R,
Dh44, Dh44-R2, Dhc36C, Dhc64C, dhd, Dhdds, Dhfr, Dhit, Dhod, DhpD, Dhpr, Dhps, Dhrs4, Dhx15, dia, Diap1, Diap2, Dic1, didum, Diedel, Dif, dikar, Dip-B, Dip-C, DIP-epsilon,
DIP1, DIP2, Dis3, Dis3l2, disco, disco-r, disp, dj-1beta, dl, Dlc90F, dlg1, Dlg5, Dlic, Dlip1, Dlip2, Dlip3, dlp, dlt, dmGlut, dmpd, dmrt93B, dmt, Dmtn, DnaJ-1, DnaJ-60,
DnaJ-H, DNAlig1, DNAlig4, dnc, dnk, dnr1, dnt, Dnz1, Doa, dob, dock, dod, Dok, Dolk, dom, dome, dop, dor, Dora, dos, Dp, Dp1, dpa, Dpck, DPCoAC,
Dph1, Dph2, Dph3, Dph4, Dph5, Dpit47, Dpm1, Dpm2, Dpm3, DppIII, dpr14, dpr18, dpr19, dpr2, dpr20, Dpy-30L1, Dr, Drak, Drat, dre4, Dredd, Dref, Drep1, Drep2, Drgx,
Drice, drk, drl, drm, drn, Droj2, Dronc, drongo, drosha, Drp1, drpr, Drsl6, Dscam1, dsd, dsh, Dsor1, Dsp1, dsx, dtn, Dtwd2, Duba, DUBAI, dup, Dus1, Dus3,
Dus4, dUTPase, dve, dwg, dx, Dyb, Dyrk2, Dyrk3, Dyro, Dys, Dysb, E(bx), E(Pc), e(r), E(spl)m2-BFM, E(spl)m3-HLH, E(spl)mbeta-HLH, E(var)3-9, e(y)2b, e(y)3, E(z), E23, E2f1, E2f2, E5,
ea, Eaat1, Eaf, Eaf6, eag, ear, eas, east, Eato, Eb1, ebd1, ebd2, ebi, ebo, ec, ecd, Echs1, eco, EcR, ECSIT, Ect3, Edc3, Edem1, Edem2, Edg84A,
edl, EDTP, eEF1alpha1, eEF1alpha2, eEF1beta, eEF1delta, eEF1gamma, eEF2, eEF5, eEFSec, Efa6, eff, Efr, eg, Egfr, Egfrap, egg, egh, egl, Eglp1, Eglp4, Egm, egr, Eh, Ehbp1,
eIF1, eIF1A, eIF2A, eIF2alpha, eIF2Balpha, eIF2Bbeta, eIF2Bdelta, eIF2Bepsilon, eIF2beta, eIF2Bgamma, eIF2D, eIF3a, eIF3b, eIF3c, eIF3d1, eIF3e, eIF3f1, eIF3g1, eIF3h, eIF3i, eIF3j, eIF3k, eIF3l, eIF3m, eIF4A,
eIF4E1, eIF4E6, eIF4EHP, eIF4G1, eIF4G2, eIF4H1, eIF5, eIF5B, eIF6, Eip63E, Eip63F-1, Eip74EF, Eip75B, Eip78C, elB, elg1, elgi, elm, EloA, EloB, EloC, Elp1, Elp2, Elp3, Elp5,
Elp6, Elys, ema, emb, emc, EMC1, EMC10, EMC2A, EMC2B, EMC3, EMC4, EMC5, EMC6, EMC7, EMC8-9, emei, emp, EMRE, ems, en, ena, enc, EndoA, EndoB, EndoG,
EndoGI, endos, Eno, enok, Enoph, ens, Ent1, Ent2, Eo, Eogt, Epg5, Eph, Ephrin, Epp, Eps-15, epsilonCOP, Ercc1, eRF1, eRF3, ergic53, Ero1L, ERp44, ERp60, ERR, Es2,
esc, escl, esn, Esyt2, Etfb, Etl1, Ets21C, Ets96B, Ets97D, Evi5, ewg, ex, exd, Exd2, Exn, Exo70, Exo84, exu, ey, eya, eyg, Faa, fab1, fabp, Fadd,
faf, Faf2, Fak, fal, FAM21, Fam92, Fancd2, FANCI, Fancm, fand, Fas1, Fas2, Fas3, FASN1, Fatp1, Fatp3, fax, FBgn0001974, FBgn0001981, FBgn0003888, FBgn0004364, FBgn0010812, FBgn0014002, FBgn0015393, FBgn0021818,
FBgn0022772, FBgn0025683, FBgn0025687, FBgn0026370, FBgn0027885, FBgn0028336, FBgn0028974, FBgn0029082, FBgn0029899, FBgn0030170, FBgn0030294, FBgn0031821, FBgn0031842, FBgn0032361, FBgn0032906, FBgn0033075, FBgn0033356, FBgn0033465, FBgn0034496, FBgn0035416, FBgn0035707, FBgn0035987, FBgn0036125, FBgn0036660, FBgn0036998,
FBgn0036999, FBgn0037010, FBgn0037636, FBgn0037645, FBgn0037744, FBgn0038035, FBgn0038341, FBgn0038421, FBgn0038639, FBgn0039177, FBgn0039450, FBgn0039959, FBgn0040237, FBgn0040813, FBgn0044510, FBgn0050497, FBgn0051713, FBgn0052226, FBgn0053199, FBgn0058178, FBgn0082953, FBgn0083984, FBgn0086031, FBgn0086047, FBgn0086081,
FBgn0086082, FBgn0259234, FBgn0259700, FBgn0259704, FBgn0259705, FBgn0259979, FBgn0260388, FBgn0260441, FBgn0261014, FBgn0261353, FBgn0261381, FBgn0262511, FBgn0263039, FBgn0263740, FBgn0263755, FBgn0264740, FBgn0264741, FBgn0264751, FBgn0264816, FBgn0265180, FBgn0265182, FBgn0265185, FBgn0265186, FBgn0265189, FBgn0265190,
FBgn0265191, FBgn0265193, FBgn0265434, FBgn0265988, FBgn0266421, FBgn0266441, FBgn0266452, FBgn0266526, FBgn0267727, FBgn0267912, FBgn0284250, FBgn0285962, fbl, Fbl6, fbp, Fbw5, FBXO11, Fbxo42, Fcp1, Fdh, fdl, Fdx2, FeCH, Fem-1, Fen1,
fend, feo, FER, Fer1HCH, Fer2LCH, Fer3, fest, Fgop2, Fhos, Fib, Fibp, Fic, fidipidine, Fie, Fign, Fili, Fim, Fip1, fipi, Fis1, Fit1, Fit2, Fitm, fiz, Fkbp12,
Fkbp14, Fkbp39, Fkbp59, fkh, fl(2)d, Flacc, Flad1, FLASH, flfl, fliI, fln, Flo1, Flo2, flr, flw, Fmo-2, Fmr1, fmt, fng, Fnta, fog, foi, fok, for, form3,
FoxK, foxo, Fpgs1, Fpps, fra, fray, frc, FRG1, frj, Frl, Frq2, frtz, fru, fry, Fs, fs(1)h, fs(1)K10, fs(1)N, fs(1)Yb, Fs(2)Ket, fs(2)ltoPP43, fsd, Fsn, ftz-f1, fu,
Fuca, FucT6, FucTA, FucTB, Fur1, Fur2, fus, fwd, fwe, fws, fy, fz, fz2, fz4, fzo, fzr, fzy, g, G9a, Gabat, GABPI, Gadd45, Gale, galectin, Galk,
galla-1, galla-2, Galphaf, Galphai, Galphao, Galphaq, Galphas, Galt, GalT1, gammaCOP, gammaSnap1, gammaTub23C, gammaTub37C, GAPcenA, Gapdh1, Gapdh2, GAPsec, Gapvd1, Gar1, Gart, garz, gas, Gas41, Gasp, Gasz,
GatA, GATAd, GatB, GatC, gb, gbb, Gbeta13F, Gbeta5, Gbeta76C, Gbs-70E, GC1, GCC185, GCC88, gce, GckIII, gcl, Gclc, Gclm, Gcn2, Gcn5, Gcna, GCS1, GCS2alpha, GCS2beta, Gdap1,
Gdap2, Gdh, Gdi, gdl, Ge-1, GEFmeso, gek, Gel, gem, Gem2, Gem3, geminin, Gen, Gfat2, gfzf, Gga, Ggamma1, ghi, gig, GIIIspla2, GILT1, GILT3, Gint3, Gip, Girdin,
gish, Git, Gk1, Gk2, gkt, GLaz, GlcAT-I, GlcAT-P, GlcAT-S, GlcT, glec, Glg1, Gli, GlnRS, glo, Glo1, glob1, GLS, Glt, glu, GluProRS, Glut4EF, Glyat, Glyp, GlyRS,
Glys, GM130, Gmap, Gmd, Gmer, GMF, Gmppa, Gmppb, GNBP3, Gnf1, Gnmt, Gnpat, Gnptab, gny, goe, gol, Golgin104, Golgin245, Golgin84, Golgin97, Gorab, Gos28, Got1, Got2, Gp150,
Gp210, Gp93, Gpat4, Gpdh1, Gpdh3, GPHR, Gpo1, gpp, Gprk1, Gprk2, Gr5a, Gr63a, Gr94a, Gr97a, Graf, GramD1B, Grasp65, grau, grh, Grip, Grip128, Grip163, Grip71, Grip75, Grip84,
Grip91, grk, GrlHz, grn, grnd, gro, grp, Grp170, grsm, Grx3, Grx5, Gs1, Gs1l, Gs2, Gsc, GstD1, GstD11, GstD2, GstD3, GstD7, GstD9, GstE1, GstE10, GstE11, GstE12,
GstE13, GstE14, GstE3, GstE6, GstE7, GstE8, GstO1, GstO2, GstO3, GstS1, GstT1, GstT2, GstT3, GstT4, Gtpx, gudu, Gug, gukh, gus, gw, gwl, GXIVsPLA2, Gyc76C, Gycalpha99B, Gycbeta100B,
Gyf, gzl, H, H15, Hacd1, Hacd2, Hacl, Hakai, ham, hang, Hap40, Hasp, Haspin, Hat1, hay, HBS1, Hcf, Hcs, hd, HDAC1, HDAC3, HDAC4, HDAC6, hdly, hdm,
HEATR2, hebe, hec, heca, Hecw, heix, Hel25E, Hel89B, Helz, Hem, HemK1, HemK2, hemo, Hen1, heph, her, HERC2, Herc4, Herp, Hers, Hex-A, Hexim, hfp, hfw, Hgsnat,
hh, Hibch, Hil, Hinfp, HINT1, HIP, HIP-R, Hip1, Hip14, HipHop, Hipk, HIPP1, Hira, His-Psi:CR31614, His1:CG33804, His2A:CG33865, His2Av, His3.3A, His3.3B, His3:CG31613, His3:CG33866, His4:CG31611, His4r, HisCl1, HisRS,
HisT, hiw, Hk, HLH4C, hlk, Hmbs, Hmg-2, Hmgcl, Hmgcr, HmgD, Hmgs, HmgZ, Hml, Hmr, Hmt-1, Hmt4-20, Hmu, Hnf4, hng1, hng2, HnRNP-K, Ho, hob, homer, hook,
hop, Hou, how, HP1b, HP1c, HP1D3csd, HP4, HP5, Hpf1, Hph, hpo, hppy, Hpr1, hpRNA:CR18854, HPS1, HPS4, Hr3, Hr38, Hr39, Hr4, Hr51, Hr78, Hr96, Hrb27C, Hrb87F,
Hrb98DE, Hrd3, hrg, hrm, Hrs, hry, Hs2st, Hs6st, Hsc70-3, Hsc70-4, Hsc70-5, Hsdl2, Hsepi, Hsf, Hsl, Hsp110, Hsp22, Hsp23, Hsp26, Hsp27, Hsp60A, Hsp67Bc, Hsp68, Hsp70Ba, Hsp83,
HSPC300, hth, htk, HtrA2, hts, htt, Hus1-like, HUWE1, hwt, Hyccin, hyd, Hydr1, Hydr2, Hyls1, hyx, hzg, I-2, Ibf1, Ibf2, IBIN, Ice1, Ice2, icln, Icmt, ics,
ida, idc, Ide, Idgf2, Idgf3, Idgf6, Idh, Idh3a, Idh3b, Idi, if, ifc, Ifrd1, IFT43, IFT52, IFT57, Ih, ihog, IKKbeta, IKKepsilon, IleRS, IleRS-m, Ilk, Ilp5, Ilp8,
IM18, imd, Imp, Impbeta11, ImpE3, ImpL2, inaE, inc, Incenp, indra, Indy, Ing3, Ing5, Ino80, Inos, INPP5E, InR, insc, IntS1, IntS11, IntS14, IntS2, IntS3, IntS4, IntS6,
IntS8, IntS9, inv, Invadolysin, Inx2, Inx5, Ip259, IP3K1, IP3K2, Ip6k, IPIP, Ipk1, Ipk2, iPLA2-VIA, Ipo9, Ipp, Ir40a, Ir48c, Ir60b, Ir60e, Ir76a, Irbp, Irbp18, Irc, Ire1,
Irk1, Irk3, Irp-1A, Irp-1B, IRSp53, Iru, IscU, Isha, Ist1, Iswi, ItgaPS5, Itgbn, ITP, Itpr, ix, jagn, janA, janB, jar, Jarid2, Jasper, jb, jdp, jet, Jhbp4,
Jheh1, Jheh2, JhI-21, JhI-26, jigr1, JIL-1, jim, jing, JMJD4, JMJD5, JMJD6, JMJD7, Jon25Bi, Jon65Ai, Josd, jp, Jra, jtb, JTBR, jub, jumu, Jupiter, jvl, Jwa, Kank,
Kap-alpha1, Kap-alpha3, Kap3, kappaTry, Karl, Karybeta3, Kat60, kat80, kay, Kaz, kcc, Kcmf1, KdelR, Kdm2, Kdm3, Kdm4A, Kdm4B, Kdm5, kdn, Kdsr, Keap1, Kebab, kek1, kek4, kek5,
kel, ken, kermit, key, Khc, Khc-73, kibra, Kif3C, kin17, kipf, kirre, kis, klar, Klc, KLHL18, Klp10A, Klp3A, Klp64D, Klp67A, Klp68D, Klp98A, klu, Kmn1, Kmn2, kmr,
kn, koi, Kots, KP78a, KP78b, Kpc1, Kpc2, Kr-h1, Kr-h2, kra, kraken, kri, krimp, Krn, KrT95D, krz, ksh, ksr, kst, kto, Ku80, Kua, kud, kug, kuk,
Kul, kune, kuz, Kyat, kz, l(1)10Bb, l(1)G0004, l(1)G0020, l(1)G0196, l(1)G0289, l(1)G0320, l(1)G0469, l(2)05287, l(2)05714, l(2)09851, l(2)10685, l(2)34Fd, l(2)37Bb, l(2)dtl, l(2)gd1, l(2)k01209, l(2)k05819, l(2)k09022, l(2)k09848, l(2)k09913,
l(2)k10201, l(2)k14505, l(2)SH0834, l(3)04053, l(3)05822, l(3)07882, l(3)72Dn, l(3)73Ah, l(3)76BDm, l(3)87Df, l(3)L1231, l(3)mbt, l(3)neo38, l(3)neo43, l(3)psg2, L2HGDH, La, Lac, lace, Lam, lama, LamC, Lamp1, Lamtor1, Lamtor2,
Lamtor3, Lamtor4, Lamtor5, LanA, LanB1, LanB2, lap, Lap1, Lapsyn, Lar, lark, larp, Larp4B, Larp7, Las, Lasp, lawc, lbe, lbk, lbm, LBR, Lcp2, Lcp3, Lcp9, Ldaf1,
ldbr, Ldh, lds, Leash, lectin-22C, lectin-24Db, lectin-28C, lectin-33A, Lectin-galC1, Letm1, LeuRS, LeuRS-m, levy, lgs, Lhr, lig, lili, lilli, Lim1, LIMK1, lin, lin-28, lin-52, Lint-1, Lint-O,
Lip4, Liprin-alpha, Liprin-beta, Lipt1, Lipt2, Lis-1, Lk6, Lkb1, lmgA, lmgB, Lmpt, lncRNA:CR15061, lncRNA:CR30055, lncRNA:CR31044, lncRNA:CR31840, lncRNA:CR32027, lncRNA:CR32368, lncRNA:CR32582, lncRNA:CR33963, lncRNA:CR33987, lncRNA:CR34044, lncRNA:CR42549, lncRNA:CR42646, lncRNA:CR42657, lncRNA:CR42719,
lncRNA:CR42861, lncRNA:CR42862, lncRNA:CR43126, lncRNA:CR43130, lncRNA:CR43144, lncRNA:CR43148, lncRNA:CR43242, lncRNA:CR43256, lncRNA:CR43285, lncRNA:CR43301, lncRNA:CR43302, lncRNA:CR43431, lncRNA:CR43459, lncRNA:CR43461, lncRNA:CR43493, lncRNA:CR43496, lncRNA:CR43604, lncRNA:CR43611, lncRNA:CR43626, lncRNA:CR43644, lncRNA:CR43650, lncRNA:CR43651, lncRNA:CR43654, lncRNA:CR43685, lncRNA:CR43686,
lncRNA:CR43718, lncRNA:CR43765, lncRNA:CR43808, lncRNA:CR43830, lncRNA:CR43837, lncRNA:CR43855, lncRNA:CR43857, lncRNA:CR43883, lncRNA:CR43899, lncRNA:CR43900, lncRNA:CR43907, lncRNA:CR43911, lncRNA:CR43918, lncRNA:CR43945, lncRNA:CR43958, lncRNA:CR43967, lncRNA:CR43985, lncRNA:CR43995, lncRNA:CR44016, lncRNA:CR44056, lncRNA:CR44068, lncRNA:CR44078, lncRNA:CR44092, lncRNA:CR44097, lncRNA:CR44103,
lncRNA:CR44127, lncRNA:CR44129, lncRNA:CR44149, lncRNA:CR44161, lncRNA:CR44172, lncRNA:CR44206, lncRNA:CR44209, lncRNA:CR44218, lncRNA:CR44268, lncRNA:CR44274, lncRNA:CR44281, lncRNA:CR44284, lncRNA:CR44294, lncRNA:CR44299, lncRNA:CR44302, lncRNA:CR44315, lncRNA:CR44316, lncRNA:CR44331, lncRNA:CR44339, lncRNA:CR44392, lncRNA:CR44410, lncRNA:CR44415, lncRNA:CR44417, lncRNA:CR44440, lncRNA:CR44441,
lncRNA:CR44444, lncRNA:CR44458, lncRNA:CR44463, lncRNA:CR44489, lncRNA:CR44499, lncRNA:CR44503, lncRNA:CR44507, lncRNA:CR44508, lncRNA:CR44517, lncRNA:CR44518, lncRNA:CR44522, lncRNA:CR44526, lncRNA:CR44536, lncRNA:CR44539, lncRNA:CR44545, lncRNA:CR44551, lncRNA:CR44556, lncRNA:CR44589, lncRNA:CR44619, lncRNA:CR44620, lncRNA:CR44655, lncRNA:CR44661, lncRNA:CR44662, lncRNA:CR44679, lncRNA:CR44712,
lncRNA:CR44713, lncRNA:CR44714, lncRNA:CR44715, lncRNA:CR44717, lncRNA:CR44720, lncRNA:CR44726, lncRNA:CR44727, lncRNA:CR44728, lncRNA:CR44740, lncRNA:CR44741, lncRNA:CR44748, lncRNA:CR44749, lncRNA:CR44754, lncRNA:CR44758, lncRNA:CR44759, lncRNA:CR44762, lncRNA:CR44763, lncRNA:CR44782, lncRNA:CR44784, lncRNA:CR44805, lncRNA:CR44809, lncRNA:CR44813, lncRNA:CR44814, lncRNA:CR44826, lncRNA:CR44831,
lncRNA:CR44833, lncRNA:CR44842, lncRNA:CR44865, lncRNA:CR44868, lncRNA:CR44885, lncRNA:CR44889, lncRNA:CR44895, lncRNA:CR44904, lncRNA:CR44933, lncRNA:CR44938, lncRNA:CR44966, lncRNA:CR44974, lncRNA:CR44977, lncRNA:CR44985, lncRNA:CR44986, lncRNA:CR44991, lncRNA:CR44994, lncRNA:CR44999, lncRNA:CR45018, lncRNA:CR45047, lncRNA:CR45054, lncRNA:CR45115, lncRNA:CR45117, lncRNA:CR45118, lncRNA:CR45165,
lncRNA:CR45166, lncRNA:CR45168, lncRNA:CR45181, lncRNA:CR45183, lncRNA:CR45187, lncRNA:CR45201, lncRNA:CR45212, lncRNA:CR45215, lncRNA:CR45217, lncRNA:CR45221, lncRNA:CR45251, lncRNA:CR45267, lncRNA:CR45277, lncRNA:CR45297, lncRNA:CR45298, lncRNA:CR45321, lncRNA:CR45339, lncRNA:CR45340, lncRNA:CR45352, lncRNA:CR45354, lncRNA:CR45355, lncRNA:CR45363, lncRNA:CR45364, lncRNA:CR45393, lncRNA:CR45400,
lncRNA:CR45422, lncRNA:CR45425, lncRNA:CR45433, lncRNA:CR45438, lncRNA:CR45444, lncRNA:CR45446, lncRNA:CR45463, lncRNA:CR45471, lncRNA:CR45472, lncRNA:CR45473, lncRNA:CR45474, lncRNA:CR45475, lncRNA:CR45517, lncRNA:CR45530, lncRNA:CR45531, lncRNA:CR45540, lncRNA:CR45541, lncRNA:CR45552, lncRNA:CR45564, lncRNA:CR45607, lncRNA:CR45609, lncRNA:CR45618, lncRNA:CR45624, lncRNA:CR45632, lncRNA:CR45637,
lncRNA:CR45638, lncRNA:CR45639, lncRNA:CR45640, lncRNA:CR45643, lncRNA:CR45650, lncRNA:CR45660, lncRNA:CR45662, lncRNA:CR45668, lncRNA:CR45670, lncRNA:CR45681, lncRNA:CR45684, lncRNA:CR45717, lncRNA:CR45755, lncRNA:CR45793, lncRNA:CR45805, lncRNA:CR45820, lncRNA:CR45937, lncRNA:CR45939, lncRNA:CR45962, lncRNA:CR45973, lncRNA:CR45997, lncRNA:CR46006, lncRNA:CR46009, lncRNA:CR46015, lncRNA:CR46035,
lncRNA:CR46036, lncRNA:CR46064, lncRNA:CR46075, lncRNA:CR46085, lncRNA:CR46090, lncRNA:CR46094, lncRNA:CR46119, lncRNA:CR46148, lncRNA:CR46204, lncRNA:CR46243, lncRNA:CR46252, lncRNA:CR46257, lncRNA:CR46258, lncRNA:CR46268, lncRNA:CR46322, lncRNA:CR46336, lncRNA:Hsromega, lncRNA:Irar, lncRNA:marge, lncRNA:mimi, lncRNA:roX1, lncRNA:roX2, lncRNA:yar, Lnk, Lnpk,
loaf, lobo, loco, loj, lok, lola, lolal, Lon, loqs, lost, LPCAT, Lpin, LpR1, LpR2, Lpt, lqf, lqfR, Lrch, LRP1, Lrp4, Lrpprc2, LRR, Lrr47, Lrrk, Lsd-1,
Lsd-2, LSm1, Lsm10, Lsm11, Lsm12a, LSm3, LSm7, lsn, Lst8, Ltn1, LTV1, luna, lush, lute, lva, lwr, LysB, LysRS, LysX, lz, Lztr1, m-cup, M1BP, M6, M7BP,
mab-21, mAcon1, Mad, Mad1, mad2, Madm, maf-S, Maf1, MAGE, Magi, mago, MagR, magu, mahe, mahj, mal, mam, mamo, MAN1, Manf, Map205, Map60, MAPk-Ak2, Mapmodulin, Marc,
Marcal1, Marf, Marf1, mars, mask, Mat1, Mat89Ba, mats, Mau2, mav, Max, mbc, MBD-like, MBD-R2, mbf1, mbl, mbm, mbo, Mbs, mbt, Mcad, Mccc1, Mccc2, Mcm10, Mcm2,
Mcm3, Mcm5, Mcm6, Mcm7, Mco4, MCPH1, Mcr, Mct1, MCTS1, MCU, Mdh1, Mdh2, mdlc, Mdr49, mdu, mdy, me31B, Mec2, Med, MED1, MED10, MED11, MED14, MED15, MED16,
MED17, MED18, MED19, MED20, MED21, MED22, MED23, MED25, MED26, MED27, MED28, MED30, MED31, MED4, MED6, MED7, MED8, MED9, Mef2, mEFG1, mEFTs, mEFTu1, Megf8, mei-217, mei-218,
mei-38, mei-41, mei-9, mei-P22, mei-P26, mei-S332, mei-W68, Meics, meigo, Mekk1, Meltrin, Membrin, Men, Men-b, MEP-1, Mer, Mes2, Mesh1, MESK2, MESR3, MESR4, MESR6, Met, MetRS, MetRS-m,
Mettl14, Mettl2, Mettl3, Mettl4, Mettl5, mew, Mfap1, mfas, Mfe2, mfr, mfrn, MFS10, MFS14, MFS15, MFS16, MFS17, MFS18, MFS3, Mgat1, Mgat2, Mgat3, Mgat4a, mge, mgl, mgr,
Mgstl, Mgtor, mh, Mhcl, mi, Mi-2, mia, mib1, mib2, Mic26-27, Mical, MICAL-like, MICU1, MICU3, mid, mIF2, mIF3, Miga, milt, mim, Mink, mino, mio, mip120, mip130,
mip40, miple2, Mipp2, mir-1008, mir-11182, mir-14, mir-2493, mir-2496, mir-2501, mir-279, mir-282, mir-303, mir-308, mir-318, mir-34, mir-3641, mir-3643, mir-3645, mir-4910, mir-4912, mir-4918, mir-4942, mir-4949, mir-4955, mir-4957,
mir-4962, mir-4968, mir-4974, mir-4975, mir-4978, mir-4980, mir-4981, mir-4985, mir-8, mir-9370, mir-9373, mir-9374, mir-9377, mir-9380, mir-9381, mir-9384, mir-954, mir-966, mir-982, mir-986, mir-994, mir-995, mir-ban, mir-iab-8, Miro,
mirr, Mitofilin, mkg-p, Mkk4, Mkp, MKP-4, Mkp3, Mkrn1, Mks1, Mlc-c, mld, mldr, mle, Mlf, Mlh1, mlt, Mmp1, Mmp2, Mms19, mms4, mmy, Mnat9, mnb, mnd, MnM,
Mnn1, Mnr, Mnt, Mo25, Mob2, Mob3, Mob4, Moca-cyp, Mocs1, Mocs2A, Mocs2B, mod, mod(mdg4), modSP, Moe, mof, moi, mol, mon2, Mondo, moody, mop, mor, morgue, Mos
